# Orthokeratotic hyperkeratosis

Organism: Homo sapiens
Source: Human Phenotype Ontology gene annotations

A form of hyperkeratosis characterized by thickening of the cornified layer without retained nuclei.

Genes with this phenotype in their diseases (7):
- RSPO1 (R-spondin 1): palmoplantar keratoderma-XX sex reversal-predisposition to squamous cell carcinoma syndrome (OMIM:610644)
- DSG1 (desmoglein 1): palmoplantar keratoderma i, striate, focal, or diffuse (OMIM:148700, 1/1)
- SULT2B1 (sulfotransferase family 2B member 1): ichthyosis, congenital, autosomal recessive 14 (OMIM:617571, 1/1)
- SERPINB7 (serpin family B member 7): palmoplantar keratoderma, Nagashima type (OMIM:615598)
- CFTR (CF transmembrane conductance regulator): Aquagenic palmoplantar keratoderma (ORPHA:498359, frequent)
- PNPLA1 (patatin like domain 1, omega-hydroxyceramide transacylase): autosomal recessive congenital ichthyosis 10 (OMIM:615024)
- KRT10 (keratin 10): Ichthyosis Hystrix Gravior (OMIM:146600, 2/2)

Identifier: HP:0025080
Parent terms: is a Hyperkeratosis
